# intraciliary transport particle

Organism: Xenopus laevis
Source: Gene Ontology annotations
Aspect: cellular component
Evidence codes: IEA electronic annotation

A nonmembrane-bound oligomeric protein complex that participates in bidirectional transport of molecules (cargo) along axonemal microtubules.

Genes annotated directly (3):
- ift140.L (intraflagellar transport 140 L homeolog): part of, IEA
- ift172.L (intraflagellar transport 172 L homeolog): part of, IEA
- ift27.L (intraflagellar transport 27 L homeolog): part of, IEA

Further genes annotated to more specific terms (12):
- ift43.L (intraflagellar transport 43 L homeolog)
- ift74.S (intraflagellar transport 74 S homeolog)
- ift81.L (intraflagellar transport 81 L homeolog)
- ift25.L (intraflagellar transport 25 L homeolog)
- ift22.S (intraflagellar transport 22 S homeolog)
- ift81.S (intraflagellar transport 81 S homeolog)
- wdr19.L (WD repeat domain 19 L homeolog)
- ift80.L (intraflagellar transport 80 L homeolog)
- ttc21a.L (tetratricopeptide repeat domain 21A L homeolog)
- ift88.S (intraflagellar transport 88 S homeolog)
- wdr35.S (WD repeat domain 35 S homeolog)
- ift74.L (intraflagellar transport 74 L homeolog)

Identifier: GO:0030990
Synonyms: intraflagellar transport complex; intraflagellar transport particle
Parent terms: is a protein-containing complex
Child terms with annotated genes: intraciliary transport particle A (4); intraciliary transport particle B (8)
